Organism: Homo sapiens
Source: Enrichr library Virus-Host PPI P-HIPSTer 2020
Set type: human proteins that interact, or are predicted to interact, with a virus or viral protein
Resource: http://phipster.org/

Genes (30):
APP ATM BAG3 BRCA1 CMA1 CTNNB1 ESR1 GRB2 HTRA3 HTRA4 ITGA4 MDM2 PLAU PRSS8 RB1 RBL1 SFN SRC STAT1 STAT3 TERF1 TERF2 TP53 VARS1 YWHAB
YWHAE YWHAG YWHAH YWHAQ YWHAZ

Set: Astrovirus SG nonstructural protein 1ab
